# Abnormal Secondary Palate Development MP:0009655

Organism: Mus musculus
Source: Enrichr library MGI Mammalian Phenotype Level 4 2024
Set type: genes associated with a phenotype
Resource: http://www.informatics.jax.org/

Genes (24):
- Cask (calcium/calmodulin dependent serine protein kinase)
- Cdk13 (cyclin dependent kinase 13)
- Chd7 (chromodomain helicase DNA binding protein 7)
- Chrd (chordin)
- Ednrb (endothelin receptor type B)
- Fgf10 (fibroblast growth factor 10)
- Fgf9 (fibroblast growth factor 9)
- Fgfr1 (fibroblast growth factor receptor 1)
- Fgfr2 (fibroblast growth factor receptor 2)
- Gas1 (growth arrest specific 1)
- Gata3 (GATA binding protein 3)
- Hoxa2 (homeobox A2)
- Hyal2 (hyaluronoglucosaminidase 2)
- Itgav (integrin alpha V)
- Tbx1 (T-box 1)
- Lrrc32 (leucine rich repeat containing 32)
- Prickle1 (prickle planar cell polarity protein 1)
- Ripk4 (receptor-interacting serine-threonine kinase 4)
- Shox2 (SHOX homeobox 2)
- Specc1l (sperm antigen with calponin homology and coiled-coil domains 1-like)
- Tgfb3 (transforming growth factor, beta 3)
- TP63
- Trps1 (transcriptional repressor GATA binding 1)
- Zfhx4 (zinc finger homeodomain 4)
